# DOT1L (DOT1 like histone lysine methyltransferase)

Organism: Homo sapiens
Source: ChEA3 tissue library, all tissues
Content: genes co-expressed with the factor in samples of this tissue

Co-expressed genes (300):
ATXN2L, PRRC2A, SRCAP, SRC, SRRM2, HCFC1, NFKB2, SYMPK, KHSRP, REXO1, MYO9B, NCOR2, CHERP, GRAMD1A, PHRF1, SF3A2, PRR12, POM121, TRAF1, KMT2B, PIM3, CAPN15, SBNO2, MMP19, CIC,
SCAF1, TMEM259, PTBP1, EPOP, CNOT3, ZMIZ2, FBRS, OGFR, TNIP1, ILF3, ICAM1, ANAPC2, RAVER1, RP11-958N24.1, EHD1, SETD1A, GAK, U2AF2, LENG8, CARM1, ACIN1, PPP6R1, TICAM1, CLASRP, UPF1,
HNRNPUL1, KDM5C, SEPTIN9, ARHGEF2, FBXL19, STRN4, DNM2, SPHK1, ZC3H12A, SREBF2, SBF1, ATN1, PKD1P1, PCNX3, TAOK2, DCAF15, BAG6, TNF, FUS, INTS1, RAB35, MSC, SF1, ERF, PLEKHM2,
MAPKAPK2, FBRSL1, INPPL1, MAN2B1, MGRN1, CLUH, AMPD3, LONP1, PFKFB3, MAFG, SNRNP70, RAPGEF1, NACC1, MOGS, NDOR1, ZNF865, IER3, CLCN7, CCAR2, TTYH3, RPTOR, XAB2, SUPT6H, GATAD2A, HNRNPL,
CHMP4B, TCF3, NFKBIE, AP3D1, DVL3, PTPN23, RELB, TRIM28, ZNF598, TRIP10, MTA1, SMG5, INCENP, ZNF646, PRRC2B, POM121C, TNRC18, ABCC1, ADORA2A, GRINA, SRRT, INSIG1, ARFGAP1, HIRA, SEC16A,
POLR2A, TAF1C, ZNF316, SLC2A6, CH507-9B2.1, MAZ, CPSF1, SERPINB2, TRRAP, BCL3, SCRIB, CPSF7, RAI1, ABCD1, REPIN1, CSNK1G2, DENND4B, GCN1, GTPBP1, LMNB2, MAN2C1, DHX37, AKAP8L, PPIF, BAZ2A,
IL1RN, SDF4, MLLT6, DUS1L, NUP210, GAA, PLAUR, PTPN1, POLE, BTBD2, HTT, NFKB1, DAZAP1, ANKRD52, GPR84, NUMA1, CTSZ, EEF2, EIF4G1, ATP13A1, SART1, CSNK1D, KLF16, BRD2, HDAC10,
VARS1, KDM6B, SLC43A3, ZC3H7B, GGA3, KMT2D, PPAN-P2RY11, HELZ2, IL1B, PPP1R12C, LRFN4, ZBTB12, MLLT1, ABTB2, ZSWIM8, SLAMF7, PRKCSH, METRNL, PRPF8, POLD1, TNFSF9, MED25, CMTR1, SOCS3, SLC15A3,
SMPD4, EP400, PBX2, CHTF18, STK11, USF2, STAT5A, CD68, NINJ1, CEBPB, RAB7B, SEMA6B, SLC4A2, UBR4, CXCL3, RNF40, CCR5, TMEM63B, RHOT2, MED15, SNAPC4, GRN, AKT1S1, IRAK2, WASH5P,
VAC14, PIEZO1, ARHGEF11, BAX, ATF5, SUPT5H, TAF15, RP11-1212A22.1, NELFB, MROH1, MYBBP1A, LSS, SOCS1, IRF5, LMNB1, MBD3, TNFRSF1B, ATXN7L3, POLRMT, RTEL1, AP5Z1, SZRD1, GANAB, MINK1, AHRR,
NPLOC4, SYNGAP1, CIZ1, ZNF777, TONSL, NIPAL4, NOP9, RALGDS, RECQL4, ZNF710, MGAT1, POLG, IRAK1, PLCG1, PRPF19, NEURL4, LILRB4, SMARCD1, CD40, WIZ, KDM4B, AMDHD2, DUSP5, CCRL2, USP19,
CAD, DHX38, CCL3L3, EMILIN2, UBTF, STK40, DDX11, WDR81, CTB-50L17.10, HGS, ZMIZ1, PIK3R5, PKD1P6, MAFK, CD274, TYK2, FMNL3, MAPK8IP3, CRTC2, FOXP4, PTOV1, AKT1, TBC1D10B, NECTIN2, EPN1
